phosphate-containing compound metabolic process
Pseudomonas aeruginosa PAO1, Gene Ontology annotations

The chemical reactions and pathways involving the phosphate group, the anion or salt of any phosphoric acid.

Identifier: GO:0006796
Synonyms: phosphate metabolism
Parent terms: is a metabolic process
Child terms with annotated genes: phosphorylation (2); dephosphorylation (2)
Aspect: biological process
Evidence codes: IBA biological aspect of ancestor; IEA electronic annotation

Genes annotated directly (1):
- ppa (inorganic pyrophosphatase): involved in, IEA; IBA

Further genes annotated to more specific terms (4):
- PA3818 (type III secretion system regulator SuhB)
- thrH (phosphoserine phosphatase)
- sucC (succinyl-CoA ligase subunit beta)
- rbsK (ribokinase)
